Organism: Homo sapiens
Source: Enrichr library Tabula Sapiens
Set type: marker genes of a cell type
Resource: https://tabula-sapiens-portal.ds.czbiohub.org/

Genes (100):
- RPS28 (ribosomal protein S28)
- RPL14 (ribosomal protein L14)
- RPL10A (ribosomal protein L10a)
- RPSA (ribosomal protein SA)
- RPL19 (ribosomal protein L19)
- RPL32 (ribosomal protein L32)
- RPL21 (ribosomal protein L21)
- RPL28 (ribosomal protein L28)
- RPS21 (ribosomal protein S21)
- UBA52 (ubiquitin A-52 residue ribosomal protein fusion product 1)
- MT-ATP6 (mitochondrially encoded ATP synthase 6)
- RPL18 (ribosomal protein L18)
- RPL37 (ribosomal protein L37)
- RPS27 (ribosomal protein S27)
- RPS4X (ribosomal protein S4 X-linked)
- MT-CYB (mitochondrially encoded cytochrome b)
- RPL11 (ribosomal protein L11)
- RPL7 (ribosomal protein L7)
- RPS2 (ribosomal protein S2)
- RPLP2 (ribosomal protein lateral stalk subunit P2)
- RPL15 (ribosomal protein L15)
- GAPDH (glyceraldehyde-3-phosphate dehydrogenase)
- RPS23 (ribosomal protein S23)
- RPL13A (ribosomal protein L13a)
- RPS15A (ribosomal protein S15a)
- RPL35 (ribosomal protein L35)
- RPL34 (ribosomal protein L34)
- AREG (amphiregulin)
- RPL37A (ribosomal protein L37a)
- RPS13 (ribosomal protein S13)
- MT-ND1 (mitochondrially encoded NADH dehydrogenase 1)
- CD74 (CD74 molecule)
- TMSB10 (thymosin beta 10)
- RPS16 (ribosomal protein S16)
- NACA (nascent polypeptide associated complex subunit alpha)
- RPL41 (ribosomal protein L41)
- RPS19 (ribosomal protein S19)
- PTMA (prothymosin alpha)
- CALM2 (calmodulin 2)
- TSC22D3 (TSC22 domain family member 3)
- RPS6 (ribosomal protein S6)
- RPL39 (ribosomal protein L39)
- RPS11 (ribosomal protein S11)
- RPL12 (ribosomal protein L12)
- RPL23A (ribosomal protein L23a)
- MT-ND5 (mitochondrially encoded NADH dehydrogenase 5)
- RPL27A (ribosomal protein L27a)
- MT-CO1 (mitochondrially encoded cytochrome c oxidase I)
- RPL5 (ribosomal protein L5)
- RPL29 (ribosomal protein L29)
- RPS15 (ribosomal protein S15)
- TMSB4X (thymosin beta 4 X-linked)
- RPL3 (ribosomal protein L3)
- B2M (beta-2-microglobulin)
- MT-CO3 (mitochondrially encoded cytochrome c oxidase III)
- RPL8 (ribosomal protein L8)
- NPM1 (nucleophosmin 1)
- MT-ND3 (mitochondrially encoded NADH dehydrogenase 3)
- EEF1A1 (eukaryotic translation elongation factor 1 alpha 1)
- FAU (FAU ubiquitin like and ribosomal protein S30 fusion)
- FTL (ferritin light chain)
- RPL31 (ribosomal protein L31)
- RPL26 (ribosomal protein L26)
- RPS9 (ribosomal protein S9)
- SOX4 (SRY-box transcription factor 4)
- RPS14 (ribosomal protein S14)
- RPL7A (ribosomal protein L7a)
- RPL9 (ribosomal protein L9)
- RPS8 (ribosomal protein S8)
- RPL6 (ribosomal protein L6)
- FTH1 (ferritin heavy chain 1)
- EEF1B2 (eukaryotic translation elongation factor 1 beta 2)
- RPLP0 (ribosomal protein lateral stalk subunit P0)
- MT-ND2 (mitochondrially encoded NADH dehydrogenase 2)
- RPLP1 (ribosomal protein lateral stalk subunit P1)
- GSTP1 (glutathione S-transferase pi 1)
- RPL18A (ribosomal protein L18a)
- H3-3B (H3.3 histone B)
- RPS3 (ribosomal protein S3)
- RPL36 (ribosomal protein L36)
- ACTG1 (actin gamma 1)
- RACK1 (receptor for activated C kinase 1)
- RPS7 (ribosomal protein S7)
- RPL30 (ribosomal protein L30)
- RPL35A (ribosomal protein L35a)
- FOS (Fos proto-oncogene, AP-1 transcription factor subunit)
- ZFP36L2 (ZFP36 like 2 zinc finger CCCH-type)
- RPS24 (ribosomal protein S24)
- RPS18 (ribosomal protein S18)
- TPT1 (tumor protein, translationally-controlled 1)
- RPS3A (ribosomal protein S3A)
- RPS27A (ribosomal protein S27a)
- RPL27 (ribosomal protein L27)
- RPS29 (ribosomal protein S29)
- RPS20 (ribosomal protein S20)
- EIF1 (eukaryotic translation initiation factor 1)
- MT-ND4 (mitochondrially encoded NADH dehydrogenase 4)
- RPS5 (ribosomal protein S5)
- RPS25 (ribosomal protein S25)
- MT-CO2 (mitochondrially encoded cytochrome c oxidase II)

Set: Blood-plasmacytoid Dendritic Cell
